GeneRIF Biological Term Annotations
Organism: Homo sapiens
Source: Harmonizome
Statements describing functions of genes distilled from biomedical publications

## selfesteem
Genes: DRD4, SLC6A4

## catechols
Any compound containing an o-diphenol component. (Chemical Entities of Biological Interest Ontology, CHEBI_33566)
Genes: SNCA, UGT1A6, UGT1A9, UGT2B7

## brcc36containing
Genes: BABAM1, BRCC3, BABAM2

## sensitivityinducing
Genes: JUNB, NELFE

## httninduced
Genes: HTT, SYVN1

## selfregulates
Genes: CENPU, PLK1

## nmzl
Genes: BRAF, DDX6, IGH

## nephronectin
Genes: GALNT7, ITGA8, ITGB1, MIR378A, NPNT

## blp2
Genes: NLRP3, TM2D3

## c2gntmcarrying
Genes: C1GALT1, GCNT3

## ucmd
Genes: COL6A1, COL6A2, COL6A3, CSPG4

## morphologydependent
Genes: COL2A1, SETD7, SIRT1

## brs3activated
Genes: BRS3, TGFB1

## etbeta
Genes: EDNRA, EDNRB

## nedd4binding
Genes: AR, N4BP2, NEDD4, PMEPA1

## assocated
Genes: BAX, BCL2, TP53

## pspd
Genes: ELANE, SFTPD

## puzzling
Genes: GDF9, MECP2, SYP

## dsite
Genes: MAP2K1, MAP2K2, TGFB2

## deeficient
Genes: LMAN1L, MCFD2

## dicerdependent
Genes: DICER1, MITF

## hertargeting
Genes: ERBB3, ERBB4

## elmod2
ELMO/CED-12 domain containing 2. This gene encodes one of six engulfment and motility (ELMO) domain-containing proteins. This gene is thought to play a role in antiviral responses. Mutations in this gene may be involved in the cause of familial idiopathic pulmonary fibrosis. [provided by RefSeq, Sep 2010] (NCBI Entrez Gene Database, 255520)
Genes: ELMOD1, ELMOD2, ELMOD3, SIGMAR1, TLR3

## suppession
Genes: CCL3, CCL4, CCL5

## rhce
Genes: RHCE, RHD

## ctf2
Genes: TP53, TP73

## evpl
envoplakin.  (NCBI Entrez Gene Database, 2125)
Genes: EVPL, TP63

## triap1
TP53 regulated inhibitor of apoptosis 1.  (NCBI Entrez Gene Database, 51499)
Genes: PRELID1, TRIAP1

## matrixcontactside
Genes: ACTN1, CTTN, ECT2

## stemm
Genes: KIR2DL1, VEGFA

